# hbb

Organism: Homo sapiens
Source: Harmonizome dataset GeneRIF Biological Term Annotations
Set type: biological term
Association: gene-biological term associations from literature-supported statements describing functions of genes
Measurement: association by literature curation

hemoglobin, beta. The alpha (HBA) and beta (HBB) loci determine the structure of the 2 types of polypeptide chains in adult hemoglobin, Hb A. The normal adult hemoglobin tetramer consists of two alpha chains and two beta chains. Mutant beta globin causes sickle cell anemia. Absence of beta chain causes beta-zero-thalassemia. Reduced amounts of detectable beta globin causes beta-plus-thalassemia. The order of the genes in the beta-globin cluster is 5'-epsilon -- gamma-G -- gamma-A -- delta -- beta--3'. [provided by RefSeq, Jul 2008] (NCBI Entrez Gene Database, 3043)

Genes (3):
- HBA1 (hemoglobin subunit alpha 1)
- HBB (hemoglobin subunit beta)
- KLF1 (KLF transcription factor 1)
